Organism: Homo sapiens
Source: ChEA3 tissue library, innate immunity
Content: genes co-expressed with the factor in samples of this tissue

Co-expressed genes (300):
BIRC6, VPS13D, SF3B1, CEP192, TASOR, MYCBP2, ATM, CDK13, VPS13C, RBM26, GCC2, ARFGEF1, PHC3, UFL1, USP34, ROCK1, RLIM, PDS5A, THOC2, SHPRH, WASH5P, NUFIP2, UBR2, MTR, VPS13A,
LCORL, KMT2C, ZNF24, ZNF621, MON2, EIF2S3, PPIP5K2, TAF1, HERC1, PIKFYVE, CASP8AP2, ACAP2, ZNF780B, FRYL, ZNF776, PEX1, CHD9, HEATR5B, LCOR, ZNF451, ANKRD36, LPP, TRAPPC8, LNPEP, ZKSCAN8,
SNX13, BBX, CPSF2, MYSM1, MED23, ZNF594, CEP295, AP000769.1, SMG1, ATAD2B, EDEM3, RAD50, QSER1, PRR14L, ZC3H11A, RBM27, DOCK11, CEP350, CBR4, SP1, PPP4R3B, ICE2, USP45, SKIC3, IREB2,
KIAA1143, BLTP1, GIGYF2, HP1BP3, TPP2, TRAPPC11, PHF3, ZNF609, RIF1, ATP11B, ZBTB44, NKTR, ANKRD17, TAX1BP1, RANBP2, HELZ, SCAF11, NSD1, SOS2, REV1, ATL2, TRPM7, TMED8, UTRN, PBRM1,
NUP43, XPO1, RFX7, ATG2B, DPP8, UHMK1, NCOR1, METTL15, DCAF8, TIGD1, MBNL1, UGGT1, CRYBG3, RICTOR, ARID1B, RBM12B, SP3, NARS1, UHRF2P1, PKN2, PUS7L, RAB3GAP2, TTC14, HERC2P9, ZNF106,
ZNF460, AQR, SMG1P3, PARP8, TBL1XR1, DLG1, SMARCAD1, UBR3, ANKRD36C, RP11-632K20.7, PRPF40A, RNF169, AVL9, ANGEL2, NIPBL, NR2C2, SNRNP48, MTDH, TOPBP1, HOOK3, N4BP2L2, BCLAF1, ASCC3, USP33, PIK3C3,
CCDC14, ZNF221, LMBRD2, MIS18BP1, TUT4, MAN1A2, NHLRC2, TYW1, KDM5A, HIPK1, TAOK3, STT3B, CCDC66, DBT, ZZZ3, HECTD1, KCNJ13, MLLT10, ASXL2, WNK1, NIN, RP11-568G11.4, SLF2, MTF2, CTCF,
PRORSD1P, STRN, ZNF37A, PRP4K, LTN1, FDFT1, AGO3, TRIM33, AGO4, RP11-162G10.1, PIAS1, INIP, TBCK, NNT, POLK, PPP1R12A, INO80D, SRBD1, WAPL, SENP6, BICRAL, ARFGEF2, CBL, DTWD1, GAPVD1,
TAS2R18P, CNOT1, SLC25A12, NAPG, DYM, HMG20A, CPSF6, RHBDD1, SEC31A, CCDC88A, TTC21B, USF3, THUMPD1, ALMS1, U2SURP, PTAR1, APPL1, ZBTB35, ZMYM3, SETX, ZNF318, BTBD1, CCDC15, POLR2B, USP9X,
SETD2, NCOA2, EIF3E, AP3M1, REST, ZNF148, MKLN1, MIGA1, SECISBP2L, SCAPER, CEP152, MTAP, ZBTB33, AC159540.14, UBR5, ANAPC1, JMJD1C, MYO9A, DR1, RP11-75A9.3, ERCC6L2, PANK3, AGGF1, GABPA, ARIH1,
LRBA, MED14, SEPSECS, ZNF236, STAG2, CELF1, CEP57, UBXN4, EIF4B, BRD10, TMX3, ZNF782, SNRK, DNAJC13, WDR36, DNAJC10, ARL5A, PHF20L1, NCOA3, ZBED6, ZNF790, GFI1, SMG1P1, DNAJB14, KIF5B,
ZHX1, POLI, RAB11FIP2, C2CD5, ADD3, RALGAPA2, VPS8, CCNG1, MBTD1, ESYT2, DIAPH2, DDX17, ESCO1, LYST, EPRS1, SETDB2, MDN1, ATF2, PRRC2C, CHD6, DCAF17, PPP6R3, LPGAT1, ROCK2, SMCHD1

Transcription factor: ZNF518A (zinc finger protein 518A)
